Organism: Mus musculus
Source: Gene Ontology annotations
Aspect: biological process
Evidence codes: IDA direct assay

Genes annotated directly (1):
- Ifit1 (interferon-induced protein with tetratricopeptide repeats 1): involved in, IDA PMID:27240734

GO term: negative regulation of viral translation
Any process that stops, prevents or reduces the frequency, rate or extent of viral translation.
Identifier: GO:1904972
Synonyms: down regulation of viral protein anabolism; down regulation of viral protein biosynthesis; down regulation of viral protein biosynthetic process; down regulation of viral protein formation; down regulation of viral protein synthesis; down regulation of viral translation
Parent terms: is a negative regulation of viral process; is a regulation of viral translation
Regulates: negatively regulates viral translation
